Organism: Xenopus laevis
Source: Gene Ontology annotations
Aspect: molecular function
Evidence codes: IEA electronic annotation; ISS sequence or structural similarity

Genes annotated directly (3):
- pus1.S (pseudouridylate synthase 1 S homeolog): enables, IEA
- pus10.S: enables, ISS
- pusl1.L: enables, IEA

GO term: tRNA pseudouridine synthase activity
Catalysis of the reaction: tRNA uridine = tRNA pseudouridine. Conversion of uridine in a tRNA molecule to pseudouridine by rotation of the C1'-N-1 glycosidic bond of uridine in RNA to a C1'-C5.
Identifier: GO:0106029
Synonyms: transfer ribonucleate pseudouridine synthetase activity; transfer RNA pseudouridine synthetase activity; tRNA-pseudouridine synthase activity; tRNA-uridine isomerase activity; tRNA-uridine uracilmutase activity
Parent terms: is a pseudouridine synthase activity; is a catalytic activity, acting on a tRNA
Child terms with annotated genes: tRNA pseudouridine(38-40) synthase activity (2); tRNA pseudouridine(55) synthase activity (1)
